GO term: interleukin-23 receptor binding
Species: Gallus gallus
Database: Gene Ontology annotations
Description: Binding to an interleukin-23 receptor.
Identifier: GO:0045519
Parent terms: is a cytokine receptor binding
Aspect: molecular function
Evidence codes: IEA electronic annotation

Genes annotated directly (1):
- IL12B (interleukin 12B): contributes to, IEA
